# ZBTB2 (zinc finger and BTB domain containing 2)

Organism: Homo sapiens
Source: DoRothEA, low-confidence levels D and E
Confidence scale: A (highest, curated) to E (lowest, predicted from motifs or co-expression)

Confidence E, negative mode of regulation (3):
- TP53 (tumor protein p53)
- ARF1 (ARF GTPase 1)
- CDKN1A (cyclin dependent kinase inhibitor 1A)

Confidence E, positive mode of regulation (321):
ABHD13 ABHD17B ACBD3 AKIRIN1 ANKRD12 AP1AR API5 APRT ARF6 ARL13B ARL2BP ARL5A ARPP19 ASNSD1 ASXL2 ATMIN ATXN1L AZIN1 BAG5 BCAS2 BCL10 BCL2 BLOC1S6 BMPR2 BNIP2
BRD7 BRMS1L BTBD1 C11orf58 C2orf69 C5orf22 C9orf78 CAMSAP2 CAPRIN1 CBLL1 CCDC117 CCDC126 CCDC47 CCDC59 CCSER2 CDC42SE2 CDC50A CDC5L CDC73 CDKN2AIP CDV3 CEBPZ CEP20 CFAP97 CHAMP1
CHD4 CHMP2B CHMP3 CHRAC1 CMPK1 CMTM6 CNBP CNOT7 COPS2 COQ10B CRK CSDE1 CUL1 CUL3 DAZAP2 DDX18 DDX50 DEK DESI2 DNAJC21 DNAJC3 DNAJC8 DNTTIP2 EBAG9 EFCAB14
EID1 EIF3A EIF3E EIF3H EIF3J EIF3L EIF3M EIF4G2 EIF5 ELAVL1 ELF1 ETF1 ETS1 ETV3 EXOC8 FAM168B FAM20B FBXO28 FBXO5 FYTTD1 G3BP2 GGPS1 GINM1 GLI4 GNA13
GOLGA7 GOLM2 GOLPH3 HAPSTR1 HAUS2 HERPUD2 HIPK1 HMGN4 HNRNPA0 HNRNPF HNRNPK HNRNPLL HNRNPUL1 HS2ST1 ICE1 IFIT5 IFNAR1 ING1 INHA IPO5 IPO7 JAK1 KBTBD2 KCMF1 KDSR
KHDRBS1 KIAA1143 KIAA1191 KLF11 KLF3 KLHL15 KLHL8 KPNA4 KRR1 KTN1 LAMTOR3 LMBRD1 LSM14A LYSMD3 MB21D2 MCMBP MDM2 MECP2 MED1 MED21 MEX3C MIMS2 MMGT1 MOB1A MPHOSPH10
MRFAP1 MTDH MTPN NAF1 NAP1L5 NCBP2 NDUFAF4 NFATC3 NFKB1 NGRN NSMCE3 NUDT21 NUP54 PABIR1 PAIP1 PAK2 PCGF5 PCNP PDZD8 PGRMC1 PGRMC2 PHAX PHF20 PIGA PLEKHA3
PNPLA8 POGK POLR1F PPIG PPP1R15B PPP1R8 PPP2CA PPP2CB PPP2R5C PPP6C PRDM4 PRELID3B PRKAR1A PRKD3 PRNP PTP4A2 PTPN11 PURB RAB2A RAB5A RAC1 RANBP2 RBM15 RBM15B RBM27
RBM8A RBMXL1 REEP5 RELA RFC1 RNF11 RNF138 RNF139 RNF2 RNF6 RPS6KA3 RRM2B RSBN1 RSL24D1 RTF1 RWDD1 RYBP SAV1 SCAMP1 SDE2 SEC62 SEPHS2 SEPTIN2 SERBP1 SERINC1
SET SETD2 SETD3 SGMS1 SGPP1 SH3GLB1 SHOC2 SIN3A SIRT1 SLAIN2 SLBP SLC39A6 SLC71A1 SLK SLU7 SMIM15 SMNDC1 SMURF2 SNW1 SNX25 SOWAHC SP3 SPART SPIRE1 SPRED2
SPTY2D1 SRP72 SRSF8 ST13 STAG2 STAU1 SUMO2 SUZ12 SYNCRIP SYPL1 TAB2 TADA2B TAF7 TCEA1 TCF20 TERF2 TEX2 TFAM TGIF2 TM9SF3 TMED5 TMEM123 TMEM167B TMEM248 TMEM38B
TOMM20 TOMM70 TOPORS TOR1A TOR1AIP1 TP53BP2 TWSG1 UBA2 UBE2G1 UBE2J1 UBE2Q2 UBR7 UBXN4 URI1 USP1 USP38 USP39 UTP23 VAMP3 VPS26A WAPL WBP11 WDR82 WTAP YES1
YME1L1 YTHDF3 YWHAG YWHAZ YY1 ZBTB11 ZBTB24 ZBTB33 ZBTB35 ZCCHC3 ZFP1 ZFP91 ZMYND11 ZNF146 ZNF281 ZNF398 ZNF614 ZNF639 ZNF649 ZNF770 ZNF800
